Organism: Mus musculus
Source: Enrichr
Each entry lists genes associated with a phenotype.

## MP:0000015 abnormal ear pigmentation
Genes: Oca2, Acd, Slc24a5, THUMPD3-AS1, Kitl, Myo5a, Hps4, Polh

## MP:0000017 big ears
Genes: Col1a1, Edaradd, Kmt2a, Gsdma3

## MP:0000022 abnormal ear shape
Genes: Bmp5, Ednra, Tbx1, Htt, Frem2

## MP:0000032 cochlear degeneration
Genes: Tmc1, Lama2, Myo6, Fbxo2, Atp2b2

## MP:0000033 absent scala media
Genes: Shh, Gbx2, Slc12a2, Six1

## MP:0000040 absent middle ear ossicles
Genes: Fgfr1, Ece1, Tfap2a

## MP:0000041 absent endolymphatic duct
Genes: Eya1, Shh, Gbx2, Hoxa1, Mafb, Fgf3

## MP:0000044 absent organ of Corti
Genes: Myo6, Slc12a7, Pax2, KCNE1B

## MP:0000064 failure of secondary bone resorption
Genes: Csf1r, Col1a1, Ostm1, Cnmd

## MP:0000071 axial skeleton hypoplasia
Genes: Csgalnact1, Bpnt2, Fgfrl1

## MP:0000075 absent neurocranium
Genes: Scube1, Ndst1, Apaf1, Shroom3

## MP:0000080 abnormal exoccipital bone morphology
Genes: Hectd1, Tmem107, Ift140, Cdx1, Pcgf2, Hoxa1, Nkx3-2

## MP:0000085 large anterior fontanelle
Genes: Crebbp, Tgfb2, Sh3pxd2b, Dnmt3b, Runx2

## MP:0000098 abnormal vomer bone morphology
Genes: Dlx5, Chuk, Tbx22, Loxl3

## MP:0000104 abnormal sphenoid bone morphology
Genes: Phc1, Ednra, Foxc1, Nipbl, Lmo4, Fgfrl1, Mn1, Fgfr2

## MP:0000118 arrest of tooth development
Genes: Lef1, Pax9, Barx1, Fgfr2, Runx2

## MP:0000119 abnormal tooth eruption
Genes: Eda, Postn, Clcn7, Lrp6

## MP:0000126 brittle teeth
Genes: Grem2, Gja1, Sp6, Slc4a4, Amelx, Dspp

## MP:0000128 growth retardation of molars
Genes: Recql4, Pax9, Ctnnb1, Lrp6, Dmp1, Runx2

## MP:0000129 ameloblast degeneration
Genes: Tgfb1, Agpat2, Nfe2l2

## MP:0000138 absent vertebrae
Genes: Msgn1, T, Lrp6

## MP:0000151 absent ribs
Genes: Cdx1, Axin1, Wdr35

## MP:0000155 asymmetric rib joints
Genes: Gdf11, Efnb1, Psip1, Hoxb8, Dlk1, Hoxa6

## MP:0000168 abnormal bone marrow development
Genes: Khdrbs1, Gsta4, Dmp1, Pparg, Casp3, Il6st, Nlk

## MP:0000181 abnormal circulating LDL cholesterol level
Genes: Tlr2, Ldlrap1, Ldlr

## MP:0000184 abnormal circulating HDL cholesterol level
Genes: Oca2, Lipg, Ppara, Apob

## MP:0000192 abnormal mineral level
Genes: Slc26a1, Dsel, Slc20a2, Slc12a1, Enpp1, Ap3d1, Mt3, Atp7b

## MP:0000199 abnormal circulating serum albumin level
Genes: SLCO1B1, Cyld, Nos2, Gas6

## MP:0000216 absent erythroid progenitor cell
Genes: Myc, Slc4a1, Epor

## MP:0000238 absent pre-B cells
Genes: Crebbp, Sox4, Cd79a, Xrcc6, Cycs, Ikzf1, Prkdc, Tcf3

## MP:0000256 echinocytosis
Genes: Ppp1r15b, Diaph1, Prdx2, Slc20a1, Nmnat3, Prkab1

## MP:0000262 poor arterial differentiation
Genes: Notch3, Acvrl1, Cxcr4, Mib1, Tmem100

## MP:0000263 absent organized vascular network
Genes: Crebbp, Paxip1, Ptprb, Piezo1, Ttn, Foxo1

## MP:0000264 failure of vascular branching
Genes: Angpt1, Tek, Adam10, Itgb8, Mapk7, Ptprj, Ephb4

## MP:0000282 abnormal interatrial septum morphology
Genes: Nsd2, Osr1, Fat4, Hsd17b7, Dchs1, Nkx2-5

## MP:0000299 failure of atrioventricular cushion closure
Genes: Rxra, Pkd1, Tgfb2, Nrg1, Tll1, Ccn1

## MP:0000315 hemoglobinuria
Genes: Cd59a, Hpx, Mark2

## MP:0000316 cellular necrosis
Genes: Gpx1, Gstz1, Kras, Ttn, Tlr4

## MP:0000346 broad head
Genes: Arsb, Idua, Ctnnb1, Psip1, E2f4, Baz1b

## MP:0000362 decreased mast cell histamine storage
Genes: Ndst2, Ptgdr, Cd44, Ptgds


Collection: MGI Mammalian Phenotype 2017
